Organism: Homo sapiens
Source: Enrichr library GO Biological Process 2026
Set type: genes annotated to a Gene Ontology biological process
Resource: http://www.geneontology.org/

Genes (11):
CSF1R, UNC119, ABI1, PTK6, RAP2B, RAP2C, DOK7, NEDD9, LILRA5, CASS4, SRCIN1

Gene list: Regulation of Protein Tyrosine Kinase Activity (GO:0061097)
